diacylglycerol biosynthetic process (GO:0006651)
Drosophila melanogaster, FlyEnrichr library GO Biological Process GeneRIF

Set type: genes linked to the term through PubMed papers that mention both

Genes (9):
baz Cds Galphaq inaE Plc21C rdgA mTor trp trpl
